# Glioblastoma Multiforme

Organism: Homo sapiens
Source: Enrichr library DisGeNET
Set type: genes associated with a disease
Resource: https://www.disgenet.org

Genes (853):
IL2, KDR, MIR139, IFI27, CCND1, TRIM33, HOXA9, GOPC, CDH5, SMAD2, H3C1, OLIG2, MYT1L, NT5E, GFAP, GPS2, PER3, PML, PRKCZ, SPHK2, PIK3CD, TRMT61A, APC, E2F1, GRK3,
PDGFRA, PNO1, CASP3, KLF6, ACTB, ACTR5, CALM3, STS, SLC12A9, FOSL2, ATM, PDE5A, MRC1, FZD4, ERBB3, CDSN, GPR42, CASP7, MIR377, MEF2A, NGB, TYMS, BCL2L12, MAP2K7, MRPL28,
BDNF, LOC101930123, FOXG1, ASS1, MACC1, STAT6, MXD4, PMS2, JAK2, CD274, REST, S100A6, NAT2, EPOR, FGFR3, LEF1, KCNA3, MIR125B2, EZH2, CAMTA1, TMED7-TICAM2, MICA, CHUK, FOSL1, CXCR3,
AJAP1, MELK, CDR1, RPS6KA3, BMP2, XRCC6, FUT4, TBPL1, RTEL1, SIM2, H2AX, GLB1, MIR381, TREH, SOX18, WAS, ERRFI1, MSH6, TNFRSF10B, TNFRSF9, ITGAV, MIR10A, GSC, PDGFA, DRAM1,
MIR455, TOP2A, TYRP1, CCNA1, MAPK8, DMBT1, MGR3, PPP6C, DLX2, HSPB8, IFNB1, MYOM2, WWOX, IGF2BP1, MIR429, FOS, VPS51, AGT, CCDC26, MAPK11, SEC14L2, TXN, IMP3, GSTM1, CDKN1A,
MAPK3, IGF1, PRKN, F2RL1, USP8, KRIT1, FGFR1, IGF2BP3, POTEF, KCNH4, SOX2, B4GALNT1, NDRG1, EGF, MIR129-1, CEACAM5, LRRFIP1, MIR137, PIAS3, CSTA, TGFBR2, HIC1, S100A4, PDIK1L, ZBTB7A,
MIR574, DAP3, IL13RA1, MIR320A, SLC25A16, DLG3, ZEB1, SYNE1, MCTS1, MT-CO2, RIPK1, CBX6, TLR9, IFNA13, PHF3, SNAI1, TGFBI, TRP-AGG2-6, MKNK1, CDKN2A, MMP1, TSC22D1, STAG2, TRPV1, DCX,
NTRK1, SAT1, COL4A3, RBM14, IFNA2, CISH, SPRY2, HCFC1, NANOG, ZFP42, TNFRSF12A, TRIM11, IGFBP7, MIR299, ITGB3, TRADD, MIR873, DLL4, PYCARD, MTDH, MLH1, GDE1, BEX2, TUSC3, PLK1,
RUNX1, AMELX, LEP, NR1I2, GNB3, PWAR1, SP1, TRIM28, CHEK2, BRAF, GOLPH3, ALOX5, MIR21, TNFSF10, PTPRD, GLI1, DLK1, NXT1, ERVH-4, AQP4, LPA, PDGFRB, TNFSF13B, PRKD2, CMAS,
NTN4, MSH3, ADGRE5, CLU, MIR29B2, PLAU, YEATS4, RAD51, LOC728519, CIC, CYGB, XIAP, MMP13, GUK1, MERTK, KRAS, MAK16, AKT3, MIR212, LAMC2, MCAT, MAGED4B, JUND, PPARA, ADRA1A,
NPAS2, ADARB2, CD276, MIR34A, RINT1, S100A1, SRI, HFE, ABCG2, NRP2, ASL, CYP2A7, H3-3A, TCN2, MIR326, HIF1AN, CYREN, SETD2, SOCS3, GYPC, GATA4, FABP7, HMGB1, IDH1, SPP1,
CX3CR1, RUNX3, ARHGEF6, HP, SESN2, ABCC3, HLA-A, GRN, AKT1, RPS6KB1, PPP1CA, DEFB103B, CASP9, IL4, NGFR, CBLL2, DDIT3, ANXA2, PDLIM5, MIR18A, MUL1, TAM, PI4K2A, MIR182, MAGEA2,
FGF2, BCL2, CTNNB1, SLC52A1, KHDRBS1, VDR, IGFBP3, MTTP, PSMD9, LTBP4, SLIT2, SAT2, MIR135B, TSPAN7, SCFV, TAP1, CALM2, MAGEA1, AQP1, COL18A1, MIR203A, BCHE, MIR219A1, COX8A, PARP1,
PMS1, PTBP1, ZNRD2, AICDA, ADAMTS1, ANXA1, MAPKAPK3, ABL1, CNP, ENTPD5, STYK1, TCF4, ASIC1, TNFRSF10A, SIN3B, BECN1, SLC3A2, MXI1, FGF7, IL23A, SAI1, TACC3, POLK, TIGAR, SGTA,
OTUD4, SEMA3B, HLA-DRB1, RNA18SN5, PHF5A, HGF, UBE2S, REXO1, MIR106A, P4HB, RANBP2, PDCD4, MIR338, CXCR4, GSTT1, HES1, NOS3, BEX1, JUNB, RRAD, NOTCH2, AXL, HDAC6, STAT1, HK1,
CAMKMT, FRZB, ADRA2B, GUCY2F, MALAT1, STIM2, MIR17HG, EMP3, HLA-C, AXIN2, GLUL, CDC42BPG, SATB1, CD44, BIRC5, WT1, MIIP, PTK2, IFNG, RAB25, RPL36A, FTL, USP7, RTEL1-TNFRSF6B, ATAD3A,
ZNF217, CDK3, FOSB, HOXA11-AS, PLAGL1, ING1, FSTL1, KCNH2, ANGPT1, MMP2, RNASE3, UQCRFS1, CDK7, MKI67, SPHK1, NUP62, ALDH1A1, MTR, CANX, HK2, PON2, CDKN2B, BRD2, DCTN4, VEGFA,
PPP1R1A, TRIB3, MAPK1, PRKCB, CDK6, GADD45A, SMARCA4, CREBBP, PCNA, NAIP, CYP27B1, IRAK1, HEY1, CAT, ACKR3, PIK3CG, MIR328, ABCB4, IL13RA2, TMSB10, SRPK2, IFNA1, SPARC, CDH19, HARS2,
ADGRB1, HSP90AA1, GTF2H1, FCGRT, NOX4, SLC16A8, HSPA5, CDC20, GBP1, FOXM1, SLC27A3, ABCC1, MIR92B, AR, BRS3, CSPG4, PINK1, AKT2, IGFBP2, CASZ1, ATN1, EDNRA, CMA1, CXCL12, ELK4,
MST1, LGI1, CCNB1, BCL6, TSPO, PIK3CB, TPX2, COL11A2, PLK5, MIR145, POU5F1, TACC1, CTSB, CASP8, ANXA7, GAS1, NPM1, CTNND2, ADAM10, JAG2, FAT1, SMAD3, SUZ12, DEFB103A, ITGA5,
MIR130A, F2R, NEFL, NCOR1, ENPP2, PRKDC, IGF2, SOD1, BMI1, DCT, CDK4, CXCR6, EPHB4, DNER, PDK2, GPNMB, TM7SF2, LINC01194, CLDN1, HDAC1, HOTAIR, GAS6, SOCS1, DDX6, F7,
REG1A, MIR210, CFLAR, DEPP1, SEL1L, AHCY, PDE1C, SUB1, LPAR1, FN1, ZMYND10, MMP9, MIR592, SLC52A2, CD9, MPG, TSC1, NLK, VEGFD, UHRF1, DKK3, SUGP1, HSP90B2P, ALKBH2, TRMT6,
F3, MMP12, LIMK1, CDC14B, SLC67A1, CNTN2, ANXA5, HDGF, KCNH8, SLFN5, TBC1D9, PPP1R13L, CCN2, PVR, TP53BP1, PIK3CA, SHH, DCTN6, NOTCH4, TRE-TTC3-1, MYC, CTSL, DLGAP3, CDKN2B-AS1, CXCL8,
CRMP1, BHLHE40, RMDN3, CHI3L1, SEPTIN14, SOX11, MIR302D, DYRK2, EMP2, HLA-B, HPGDS, NF1, SALL4, RALBP1, MIR340, COIL, CBX7, BCL2L2, MIR331, CD40, SLCO6A1, EPS8, GATA6, SCGB3A1, TFG,
DCC, ANGPTL6, TUBB3, NRGN, MTHFR, RECK, AGO2, LAMB1, MLH3, MAPK14, ZNF207, NNMT, MCL1, HIF1A, GSTK1, MIR195, HTC2, ERN1, FLT3, MSH2, YY1AP1, STIM1, MIR10B, NFATC2, SRRM2,
SLC22A3, DDX3X, IL10, PROM1, LZTR1, PTEN, ABCC4, PIK3R1, MIB1, GRM3, ALOX15, ERBB2, MIR671, IL24, DNMT1, PODXL, IGFBP4, STKLD1, CCL2, MET, DECR1, EPO, DOCK7, KLK6, OSM,
HMGA1, MARCKS, FGF5, INTU, ZHX2, NHERF1, NOTCH1, FAN1, SMG1, ABCC5, GDNF, NOTCH3, EPHA3, BIRC3, MGMT, RASD1, RPL35A, SQSTM1, TES, BNIP3, ASIC2, YBX1, HMGA2, MIR155, ORAI1,
SGK1, CDKN2C, PTGS2, MIF, EMC10, IL6, ZEB2, IL4R, PLAUR, LPAR2, MYRIP, COMMD3-BMI1, TGFB2, ITCH, RGCC, ELK1, TERT, KHSRP, SULT4A1, EPAS1, EPCAM, ATRX, TAPBP, MIR221, PTPRU,
IL31RA, SSTR4, IL32, MSN, MDM2, NGF, SOX1, ABCB1, TYRO3, HLA-G, PKM, PTK2B, CCL5, UBE2N, RND3, EFEMP1, KLRC4-KLRK1, PPIB, GJA1, ATF3, TNC, TEK, MIR200A, CTLA4, PRKCA,
OPN1SW, MIR136, MIR196B, CSTB, MMUT, GLS, RNU6-1, LGALS1, MIR125A, MIR29B1, IL1B, NEU4, ROCK1, CSF2, PRKD3, IFIT2, SLC16A1, AQP9, BUB1B, SAMSN1, NES, FGL2, PIM1, LIG4, KLRK1,
PRMT5, HPSE, MIR577, NDRG4, TAF1L, RHBDF1, IGF1R, FADD, MIR211, IGF2BP2, IL13, IDH2, VIM, CCN1, KMT2A, CASP1, TGM2, SEMA6A, BRD4, ZBTB18, TP53, MIR25, THBS1, TMED7, GPER1,
DUSP6, FAS, ASCL1, BHLHE22, JAG1, ROS1, OPHN1, TICAM2, H3C2, PECAM1, VTN, INSRR, VSNL1, XRCC6P5, TRIT1, PBK, SLC25A3, APPL2, RBMS3, RAF1, PTPN11, PDE3B, ADARB1, HSD3B7, SGK3,
SPOCK1, APOBEC3C, LRRN2, HEATR3, YAP1, NFKB1, SIK1, CD24, TGFB1, SLC2A1, ILK, PCLAF, TRPC6, POSTN, MIR27A, EEF1B2P2, KIF3A, PPARG, POLR3B, SFRP1, STAT3, GPR183, NUP98, FGFR4, USP10,
SOX4, SKP2, EPHB2, S100B, EVA1A, RAVER2, RBFOX1, EPHB6, EGFR, TIPARP, MAGED4, ANGPT2, ANGPT4, CTSK, CDK2, ELAVL1, CALM1, MTOR, PTCH1, IRF7, MDM4, FLT3LG, PAX6, NRP1, EEF2K,
EPHA2, TNF, JUN
